# HECW2

Organism: Homo sapiens
Source: miEAA, miRTarBase mature

microRNAs (31):
hsa-miR-122-5p, hsa-miR-181a-5p, hsa-miR-181b-5p, hsa-miR-181c-5p, hsa-miR-181d-5p, hsa-miR-1910-3p, hsa-miR-19a-3p, hsa-miR-19b-3p, hsa-miR-2114-3p, hsa-miR-2467-3p, hsa-miR-3116, hsa-miR-3202, hsa-miR-3714, hsa-miR-377-5p, hsa-miR-4252, hsa-miR-4257, hsa-miR-4533, hsa-miR-455-3p, hsa-miR-499b-5p, hsa-miR-5694, hsa-miR-605-3p, hsa-miR-6086, hsa-miR-617, hsa-miR-6499-3p, hsa-miR-6507-5p,
hsa-miR-6511a-5p, hsa-miR-6516-5p, hsa-miR-6807-5p, hsa-miR-6823-3p, hsa-miR-7977, hsa-miR-944
